microRNA set: Sf3a1
Species: Mus musculus
Database: miEAA, miRTarBase mature

microRNAs (4):
- mmu-miR-338-3p
- mmu-miR-511-5p
- mmu-miR-532-5p
- mmu-miR-709
